Organism: Escherichia coli K-12
Source: Gene Ontology annotations
Aspect: molecular function
Evidence codes: EXP inferred from experiment; IBA biological aspect of ancestor; IDA direct assay; IMP mutant phenotype

Genes annotated directly (2):
- waaH (UDP-glucuronate:LPS(HepIII) glycosyltransferase): enables, EXP PMID:23372159; IMP PMID:23372159; IBA
- wcaA (UDP-glucuronate:2-O-Ac-beta-D-Gal-(1->3)-alpha-L-Fuc-(1->4)-2/3-O-Ac-alpha-L-Fuc-(1->3)-beta-D-Glc-PP-Und beta-(1,3)-glucuronosyltransferase): enables, IDA PMID:30821147

GO term: glucuronosyltransferase activity
Catalysis of the reaction: glucuronate acceptor + UDP-alpha-D-glucuronate = acceptor beta-D-glucuronoside + H+ + UDP.
Identifier: GO:0015020
Parent terms: is a UDP-glycosyltransferase activity; is a hexosyltransferase activity
